Organism: Homo sapiens
Source: GenCC gene-disease validity submissions

Genes (1):
- WNT10B (Wnt family member 10B): moderate (autosomal recessive, Ambry Genetics); strong (autosomal recessive, Labcorp Genetics (formerly Invitae)) PMID:18515319 PMID:20499361; definitive (autosomal recessive, G2P) PMID:12072797 PMID:20635353; strong (autosomal recessive, PanelApp Australia) PMID:20635353 PMID:24211389

Disease: split hand-foot malformation 6
Identifier: MONDO:0009157
